Organism: Homo sapiens
Source: miEAA, miRWalk GO mature

microRNAs (22):
hsa-miR-1-3p hsa-miR-10b-5p hsa-miR-1224-5p hsa-miR-124-3p hsa-miR-146a-5p hsa-miR-148b-3p hsa-miR-149-5p hsa-miR-19b-3p hsa-miR-23b-3p hsa-miR-26b-5p hsa-miR-30b-5p hsa-miR-335-5p hsa-miR-34a-5p hsa-miR-425-5p hsa-miR-7-5p hsa-miR-877-3p hsa-miR-877-5p hsa-miR-9-5p hsa-miR-93-5p hsa-miR-940 hsa-miR-941 hsa-miR-98-5p

microRNA set: GO0007188 adenylate cyclase modulating g protein coupled receptor signaling pathway
